Organism: Homo sapiens
Source: Harmonizome dataset CCLE Cell Line Gene Mutation Profiles
Set type: cell line
Association: gene-cell line associations by mutation of gene in cell line
Measurement: gene mutation by hybrid capture sequencing

Genes (109):
- INSR (insulin receptor)
- TG (thyroglobulin)
- ARID1A (AT-rich interaction domain 1A)
- RIPK4 (receptor interacting serine/threonine kinase 4)
- NR1H2 (nuclear receptor subfamily 1 group H member 2)
- PREX2 (phosphatidylinositol-3,4,5-trisphosphate dependent Rac exchange factor 2)
- SLC22A15 (solute carrier family 22 member 15)
- NCOA3 (nuclear receptor coactivator 3)
- STK4 (serine/threonine kinase 4)
- FMN2 (formin 2)
- GRIA3 (glutamate ionotropic receptor AMPA type subunit 3)
- TPR (translocated promoter region, nuclear basket protein)
- AIFM3 (AIF family member 3)
- MAP3K6 (mitogen-activated protein kinase kinase kinase 6)
- PIK3C2G (phosphatidylinositol-4-phosphate 3-kinase catalytic subunit type 2 gamma)
- PIP4K2A (phosphatidylinositol-5-phosphate 4-kinase type 2 alpha)
- TRPM7 (transient receptor potential cation channel subfamily M member 7)
- DLC1 (DLC1 Rho GTPase activating protein)
- PRKDC (protein kinase, DNA-activated, catalytic subunit)
- RAD51 (RAD51 recombinase)
- MAP3K14 (mitogen-activated protein kinase kinase kinase 14)
- CHD8 (chromodomain helicase DNA binding protein 8)
- CLTCL1 (clathrin heavy chain like 1)
- IL1B (interleukin 1 beta)
- MAF (MAF bZIP transcription factor)
- FGFR3 (fibroblast growth factor receptor 3)
- PAX3 (paired box 3)
- GRIK1 (glutamate ionotropic receptor kainate type subunit 1)
- AKAP4 (A-kinase anchoring protein 4)
- AAK1 (AP2 associated kinase 1)
- ACACB (acetyl-CoA carboxylase beta)
- ZNF608 (zinc finger protein 608)
- PAX5 (paired box 5)
- CACNB2 (calcium voltage-gated channel auxiliary subunit beta 2)
- RNASEL (ribonuclease L)
- PIK3CA (phosphatidylinositol-4,5-bisphosphate 3-kinase catalytic subunit alpha)
- RPN1 (ribophorin I)
- MAML2 (mastermind like transcriptional coactivator 2)
- COQ8A (coenzyme Q8A)
- TRIM36 (tripartite motif containing 36)
- ITGB1 (integrin subunit beta 1)
- NCAM1 (neural cell adhesion molecule 1)
- MYLK (myosin light chain kinase)
- EIF3A (eukaryotic translation initiation factor 3 subunit A)
- DNAH8 (dynein axonemal heavy chain 8)
- F8 (coagulation factor VIII)
- ADAM28 (ADAM metallopeptidase domain 28)
- MCL1 (MCL1 apoptosis regulator, BCL2 family member)
- SIK2 (salt inducible kinase 2)
- ZBTB16 (zinc finger and BTB domain containing 16)
- SEPTIN9 (septin 9)
- ATR (ATR checkpoint kinase)
- FES (FES proto-oncogene, tyrosine kinase)
- TTN (titin)
- ABL2 (ABL proto-oncogene 2, non-receptor tyrosine kinase)
- TRPS1 (transcriptional repressor GATA binding 1)
- BRCA2 (BRCA2 DNA repair associated)
- EPHB4 (EPH receptor B4)
- TAB1 (TGF-beta activated kinase 1 (MAP3K7) binding protein 1)
- PRKCA (protein kinase C alpha)
- TPM3 (tropomyosin 3)
- TEC (tec protein tyrosine kinase)
- MAST1 (microtubule associated serine/threonine kinase 1)
- ALPK1 (alpha kinase 1)
- NPR1 (natriuretic peptide receptor 1)
- ASPH (aspartate beta-hydroxylase)
- STAT3 (signal transducer and activator of transcription 3)
- ATP11A (ATPase phospholipid transporting 11A)
- RECQL4 (RecQ like helicase 4)
- MYO18B (myosin XVIIIB)
- NFIA (nuclear factor I A)
- CLP1 (cleavage factor polyribonucleotide kinase subunit 1)
- MCM3AP (minichromosome maintenance complex component 3 associated protein)
- EPS15 (epidermal growth factor receptor pathway substrate 15)
- GUCY2C (guanylate cyclase 2C)
- PGR (progesterone receptor)
- RBPJ (recombination signal binding protein for immunoglobulin kappa J region)
- AKAP12 (A-kinase anchoring protein 12)
- ILK (integrin linked kinase)
- STK31 (serine/threonine kinase 31)
- BTG1 (BTG anti-proliferation factor 1)
- ROBO2 (roundabout guidance receptor 2)
- TP63 (tumor protein p63)
- PPP1R3A (protein phosphatase 1 regulatory subunit 3A)
- MAML3 (mastermind like transcriptional coactivator 3)
- MUSK (muscle associated receptor tyrosine kinase)
- AKAP9 (A-kinase anchoring protein 9)
- MRTFA (myocardin related transcription factor A)
- TBCK (TBC1 domain containing kinase)
- CEP43 (centrosomal protein 43)
- AURKC (aurora kinase C)
- EPHA6 (EPH receptor A6)
- LATS2 (large tumor suppressor kinase 2)
- HNF1A (HNF1 homeobox A)
- ADGRG4 (adhesion G protein-coupled receptor G4)
- TRPM6 (transient receptor potential cation channel subfamily M member 6)
- STAC2 (SH3 and cysteine rich domain 2)
- HDAC3 (histone deacetylase 3)
- NTRK3 (neurotrophic receptor tyrosine kinase 3)
- FLI1 (Fli-1 proto-oncogene, ETS transcription factor)
- ITPR2 (inositol 1,4,5-trisphosphate receptor type 2)
- KLK7 (kallikrein related peptidase 7)
- CTNNA2 (catenin alpha 2)
- VEGFC (vascular endothelial growth factor C)
- CCL4 (C-C motif chemokine ligand 4)
- TLK1 (tousled like kinase 1)
- COL1A1 (collagen type I alpha 1 chain)
- TMEM123 (transmembrane protein 123)
- PXN (paxillin)

Gene list: OVMANA
Human ovarian carcinoma cell line from clear cell adenocarcinoma. (BRENDA Tissue and Enzyme Source Ontology, BTO_0003500)
